# positive regulation of cell adhesion

Organism: Homo sapiens
Source: Harmonizome dataset GO Biological Process Annotations 2023
Set type: biological process
Association: gene-biological process associations from curated gene annotations
Measurement: association by literature curation

Any process that activates or increases the frequency, rate or extent of cell adhesion. (Gene Ontology, GO_0045785)

Genes (89):
EPB41L4B, FUT7, PRKD2, ERBB2, CHRD, CCL5, DUSP26, RET, HYAL1, LIF, NPNT, TGM2, STX4, IBSP, ECM2, TNPO1, JAK2, CCDC80, CITED2, SYK, FRMD5, MDK, ABI3BP, ALOX15, SIRPG,
LAMC1, VIT, PPM1F, SF3B4, VEGFA, LAMA1, RAC1, CD47, ATM, C1QBP, ADGRG1, CCL21, ARL2, PRSS2, P2RY12, ADAM8, TPM1, RSU1, EPHA4, TNFSF18, TMEM102, PTPRJ, LAMB1, TGFB2, LAMA2,
ITGAV, FBLN2, P4HB, ADAM9, IL12B, PPP3CA, FSTL3, CIB1, LAMB2, PRKCA, MEGF10, NCKAP1L, ZFHX3, NDNF, IL12A, NID1, PDGFB, RNASE10, FOXC2, FUT3, PLPP3, AGR2, TNF, MAGI1, NODAL,
RAC3, FLCN, TNFRSF18, SAA1, RELL2, LIMS1, STX3, TFE3, AZU1, RHOD, CCR7, SMAD7, CXCL12, SFRP2

Link: http://amigo.geneontology.org/amigo/term/GO_0045785
